ZNF521 (Homo sapiens): relations recorded in MSigDB transcription factor motif sets

ZNF521 has its expression controlled by AHR; E2F1; FOXA2; FOXC1; FOXF2; FOXO3; FOXO4; GATA4; GFI1; LEF1; LMO2; MAZ; MYOD1; NKX2-1; PAX3; PAX4; POU1F1; POU2F1; PTF1A; REPIN1; SOX9; TCF3; ZBTB14; ZEB1; ZIC3.